JAZF1 (JAZF zinc finger 1)
Homo sapiens, ChEA3 tissue library, retina

Content: genes co-expressed with the factor in samples of this tissue

Co-expressed genes (300):
PGRMC2, DORIP1, CDC50A, KLF10, STAM, SEC31A, RECK, TMEM47, ARRDC4, INSIG2, SEC63, DIP2C, YME1L1, CYP1A1, FRS2, ZMYND11, SGCB, ARID5B, FERMT2, RAB30, ETAA1, PRKAB2, RRM2B, PCDHA12, RIC1,
SCP2, UTP14C, TDP2, CIRSR, RIDA, C5orf24, KLF11, SNRNP27, CCDC174, AGGF1P3, ZNF706, ZMAT3, NECTIN3, ZFAND5, AHCYL1, C1orf198, SYF2, SMPDL3A, GOLGA5, UBE2H, OSTN, ABCB5, SDAD1P1, UNC5CL, ANKRA2,
ABCA1, PRKCI, ARB2A, GINM1, CCDC28A, EVC, TP53INP1, ACKR3, SH3D19, OPN3, PGM3, TRAM1, GNRH1, MAP4K5, CNN2P3, SMAD5, TIMP2, CSDE1, PJVK, SLC35B3, GLT8D1, KRT38, RWDD2A, CDADC1, PPP6C,
GNAQ, GORAB, RPL5P30, ACVR1, TAB2, TBC1D22B, SNX19, USP44, SIKE1, GASK1B, ZRSR2, RAD23B, TRMT1L, CMPK1, RFXAP, TXNIP, SERTAD2, VAMP4, COG3, AZI2, TNKS2, GNPTAB, KRT37, ABITRAM, COL12A1,
RND3, PABIR1, PTPN21, CYBRD1, EIF5B, HACD2, UBE2D1, SAV1, CYP24A1, RAB5A, FOXJ2, TMEM263, SAP30, IRS2, REST, JPH2, SEPTIN14P19, ZBTB1, UACA, NPBWR1, FHIP2A, MBTPS2, GALNT12, TRAK2, FBXW2,
RHOQ, PTP4A1, ATP2B4, DNAJC25, ATP13A3, SLC71A1, HSPB2-C11orf52, MANBA, UTP3, KRT43P, IKZF5, PXDN, KRT32, ADAM17, RPS4XP16, MOSPD1, ARMCX3, DNAJC13, MOB1B, KRCC1, ACBD3, UFM1, FAT1, RBAK, ANTXR1,
TGFBI, CTC-338M12.13, COL5A2, PIGCP1, SLC9A3, MICU2, AKIRIN2, AC003958.1, KRT41P, CH17-260O16.1, RP11-697E2.6, PYROXD1, OR52B5P, RMDN1, GOLM2, TIAL1, MST1P2, ZKSCAN8P1, RAB6A, SUDS3, PALLD, TEAD1, DIPK2A, MTDH, DEFB109D,
SLIT3, FZD1, CLCC1, RP11-611O2.3, WDFY1, OPTN, RP11-397J20.1, PPME1, RAB33B, ERO1A, CDK19, NIPAL4, CRIPT, SDAD1, UBE2E2, FCHO2, RAB2A, SNX16, RP11-350D17.3, AK3, RAB12, TMPRSS5, LATS2, RNF139, RP11-557J10.3,
HGSNAT, MAL2, KPNA3, TIPARP, PPT2-EGFL8, AC084219.2, PIGV, CCDC120, BRMS1L, EEA1, RP11-144H23.2, CAPN5, WDR26, NUFIP1, PPP2R2A, MBD4, RPL36AP43, SLC30A1, COL11A1, TGFB2, HTR7P1, MARCHF7, CEACAMP11, CH17-140K24.5, JPH1,
PKD2, PRRC1, WDR53, BAMBI, RAD1P2, SACM1L, INSYN2B, RAB1A, SH3YL1, AL138706.1, SRP54, TRAM1L1, PPP1R3B, UBXN4, RP11-420H19.3, LIMCH1, NPEPPS, RBM24, TGOLN2, SMNDC1, ARCN1, DPP4, TMEM123, MORF4L1, HSPE1P3,
SMC5, MYL9, AC005517.3, ITLN1, DRGX, UCP1, TRAF6, GADD45A, GPC6, UBE2J1, MMUT, CCNK, ATG4A, RP11-34P1.2, CD99, MEF2A, TFG, EMC2, KRT33B, RNASEH1P1, TNFRSF19, STK38L, GLUD1P3, MAP3K2, SPCS3,
CALD1, C6orf89, LRRC37A6P, CCDC110, RAB14, PRRG1, PLOD2, CNN3, AC009237.10, RP11-949J7.8, CAP2, GNPDA2, CLIP4, SH3GLB1, DEPDC7, LRP1, CRY1, NSUN7, GFPT1, EIF1B, CFAP126, TSHZ3, STAT2, AMOTL2, LRRFIP1P1
